Organism: Drosophila melanogaster
Source: TFLink, small- and large-scale evidence

Targets (22):
- CG8353 (uncharacterized protein)
- CG8372 (uncharacterized protein)
- loj (logjam)
- CG17294 (uncharacterized protein)
- ph-p (polyhomeotic proximal)
- mRpS23 (mitochondrial ribosomal protein S23)
- GstE13 (Glutathione S transferase E13)
- CG10467-RA
- CG13390-RA
- Sox14 (Sox box protein 14)
- CG10467 (uncharacterized protein)
- CIA30 (Complex I intermediate-associated protein, 30 kDa)
- CenG1A (Centaurin gamma 1A)
- CG13921-RC
- CG13921 (uncharacterized protein)
- larp (La related protein)
- CG7632 (uncharacterized protein)
- CG11309 (uncharacterized protein)
- CG13390 (uncharacterized protein)
- RluA-1 (RluA pseudouridine synthase 1)
- HmgZ (HMG protein Z)
- CG8360 (uncharacterized protein)

Transcription factor: CG5135
